Compound: PD148046
Species: Homo sapiens
Database: Probes & Drugs

Targets (4):
- ALDH1A1 (aldehyde dehydrogenase 1 family member A1): biochemical pActivity 5.1
- RECQL (RecQ like helicase): biochemical pActivity 5.15
- SMN1 (survival of motor neuron 1, telomeric): biochemical pActivity 5.85
- TGR: biochemical pActivity 4.25
